Organism: Homo sapiens
Source: Enrichr library BioPlex 2017
Set type: proteins that physically interact with the named protein or belong to its complex
Resource: http://bioplex.hms.harvard.edu/

Genes (13):
- C10orf88 (chromosome 10 open reading frame 88)
- FN1 (fibronectin 1)
- GDI1 (GDP dissociation inhibitor 1)
- MACROH2A1 (macroH2A.1 histone)
- RAB1A (RAB1A, member RAS oncogene family)
- RAB1B (RAB1B, member RAS oncogene family)
- RAB31 (RAB31, member RAS oncogene family)
- RAB3A (RAB3A, member RAS oncogene family)
- RAB5A (RAB5A, member RAS oncogene family)
- RAB5C (RAB5C, member RAS oncogene family)
- RAB6B (RAB6B, member RAS oncogene family)
- RAB8B (RAB8B, member RAS oncogene family)
- RAB9A (RAB9A, member RAS oncogene family)

Gene set: GDI2
